# GO0090190 positive regulation of branching involved in ureteric bud morphogenesis

Organism: Mus musculus
Source: miEAA, miRWalk GO mature

microRNAs (19):
mmu-miR-106b-5p, mmu-miR-124-3p, mmu-miR-125b-5p, mmu-miR-145a-5p, mmu-miR-149-5p, mmu-miR-150-5p, mmu-miR-16-5p, mmu-miR-17-5p, mmu-miR-204-5p, mmu-miR-20a-5p, mmu-miR-20b-5p, mmu-miR-297a-5p, mmu-miR-30e-5p, mmu-miR-324-5p, mmu-miR-326-3p, mmu-miR-340-5p, mmu-miR-34b-5p, mmu-miR-466h-5p, mmu-miR-93-5p
